GO term: glyoxylate reductase activity
Species: Sus scrofa
Database: Gene Ontology annotations
Description: Catalysis of the reaction: glycolate + NAD(P)+ = glyoxylate + NAD(P)H.
Identifier: GO:0106345
Parent terms: is a oxidoreductase activity, acting on the CH-OH group of donors, NAD or NADP as acceptor
Child terms with annotated genes: glyoxylate reductase (NADPH) activity (2)
Aspect: molecular function
Evidence codes: IEA electronic annotation

Genes annotated directly (2):
- GRHPR (glyoxylate and hydroxypyruvate reductase): enables, IEA
- LOC100157017 (uncharacterized LOC100157017): enables, IEA
